Organism: Drosophila melanogaster
Source: Gene Ontology annotations
Aspect: biological process
Evidence codes: IMP mutant phenotype

Genes annotated directly (4):
- CG31300 (uncharacterized protein): involved in, IMP PMID:36003262
- CG13658 (uncharacterized protein): involved in, IMP PMID:36003262
- CG13659 (uncharacterized protein): involved in, IMP PMID:36003262
- CG11893 (uncharacterized protein): involved in, IMP PMID:36003262

GO term: cellular response to caffeine
Any process that results in a change in state or activity of a cell (in terms of movement, secretion, enzyme production, gene expression, etc.) as a result of a caffeine stimulus. Caffeine is an alkaloid found in numerous plant species, where it acts as a natural pesticide that paralyzes and kills certain insects feeding upon them.
Identifier: GO:0071313
Parent terms: is a response to caffeine; is a cellular response to alkaloid; is a cellular response to purine-containing compound
